C17orf67 (Homo sapiens): relations recorded in curated interaction databases

C17orf67 interacts with CADPS (BioGRID) [PMID 25416956]; GOPC (IntAct/BioGRID) [PMID 25416956]; OPTN (IntAct) [PMID 32814053].